osteoblast development
Homo sapiens, Harmonizome dataset GO Biological Process Annotations 2023

The process whose specific outcome is the progression of an osteoblast over time, from its formation to the mature structure. Osteoblast development does not include the steps involved in committing a cranial neural crest cell or an osteoprogenitor cell to an osteoblast fate. An osteoblast is a cell that gives rise to bone. (Gene Ontology, GO_0002076)

Link: http://amigo.geneontology.org/amigo/term/GO_0002076
Set type: biological process
Association: gene-biological process associations from curated gene annotations
Measurement: association by literature curation

Genes (8):
GLI2 ACHE LIMD1 PTHLH MEN1 CLEC5A LRP5 TNN
